Organism: Homo sapiens
Source: miEAA, miRTarBase mature

microRNAs (19):
hsa-let-7b-5p, hsa-miR-124-3p, hsa-miR-1915-5p, hsa-miR-192-3p, hsa-miR-208a-5p, hsa-miR-208b-5p, hsa-miR-299-3p, hsa-miR-340-5p, hsa-miR-369-3p, hsa-miR-374a-5p, hsa-miR-374b-5p, hsa-miR-4480, hsa-miR-4491, hsa-miR-4657, hsa-miR-496, hsa-miR-5692b, hsa-miR-5692c, hsa-miR-6793-5p, hsa-miR-7847-3p

microRNA set: KYAT3
